Organism: Homo sapiens
Source: Gene Ontology annotations
Aspect: biological process
Evidence codes: IBA biological aspect of ancestor; IDA direct assay; IEA electronic annotation; IGI genetic interaction; IMP mutant phenotype; ISS sequence or structural similarity; NAS non-traceable author statement; TAS traceable author statement

Genes annotated directly (31):
- BAX (BCL2 associated X, apoptosis regulator): involved in, IDA PMID:16462759; IDA PMID:9219694
- LGALS12 (galectin 12): acts upstream of or within, IDA PMID:11435439 | involved in, IBA
- CUL1 (cullin 1): involved in, TAS PMID:8681378; IEA
- DDX3X (DEAD-box helicase 3 X-linked): involved in, IMP PMID:16301996
- CD24 (CD24 molecule): involved in, NAS PMID:11313396
- CASP4 (caspase 4): involved in, IMP (part of cellular response to amyloid-beta) PMID:15123740; IEA
- TP53 (tumor protein p53): involved in, TAS PMID:16462759
- BAD (BCL2 associated agonist of cell death): involved in, IMP PMID:18676776
- SIVA1 (SIVA1 apoptosis inducing factor): involved in, IDA PMID:12011449
- CUL3 (cullin 3): involved in, TAS PMID:8681378
- HSPE1 (heat shock protein family E (Hsp10) member 1): involved in, NAS PMID:10205158
- CASP9 (caspase 9): involved in, NAS PMID:10206961; IDA PMID:35446120
- BAK1 (BCL2 antagonist/killer 1): involved in, IDA PMID:22006182
- CASP7 (caspase 7): involved in, NAS PMID:19782763
- CYCS (cytochrome c, somatic): involved in, NAS PMID:10206961
- CASP3 (caspase 3): involved in, NAS PMID:12031984; IMP PMID:15565177; IEA
- HIPK2 (homeodomain interacting protein kinase 2): involved in, NAS PMID:15122315
- IFI6 (interferon alpha inducible protein 6): involved in, IMP PMID:26244642; IBA
- CLU (clusterin): involved in, IDA PMID:21567405
- LAPTM5 (lysosomal protein transmembrane 5): involved in, IDA PMID:28464033
- BBC3 (BCL2 binding component 3): involved in, IDA PMID:17024184; IEA
- HIP1R (huntingtin interacting protein 1 related): involved in, IGI with UniProtKB:O08734 PMID:19255499
- PMAIP1 (phorbol-12-myristate-13-acetate-induced protein 1): involved in, IDA PMID:14500711
- MLLT11 (MLLT11 transcription factor 7 cofactor): involved in, IDA PMID:18852119
- APAF1 (apoptotic peptidase activating factor 1): involved in, NAS PMID:10206961; TAS PMID:18309324
- CUL4A (cullin 4A): involved in, TAS PMID:8681378
- MSH6 (mutS homolog 6): involved in, ISS
- CDKN1A (cyclin dependent kinase inhibitor 1A): involved in, TAS PMID:9660939; IEA
- DIABLO (diablo IAP-binding mitochondrial protein): involved in, TAS PMID:18309324; IEA
- CUL5 (cullin 5): involved in, TAS PMID:9581826
- CUL2 (cullin 2): involved in, TAS PMID:8681378; IEA

Genes annotated directly: involved in, IEA (4):
HTRA2, NOL3, COA8, CASP6

Genes annotated directly: involved in, IBA (6):
- IFI27 (interferon alpha inducible protein 27)
- NLRP1 (NLR family pyrin domain containing 1)
- IFI27L1 (interferon alpha inducible protein 27 like 1)
- IFI27L2 (interferon alpha inducible protein 27 like 2)
- CARD8 (caspase recruitment domain family member 8)
- PYCARD (PYD and CARD domain containing)

Shown not to apply (1):
- SIVA1 : involved in, IDA PMID:12011449

Complexes and other annotated entities (3):
- Apoptosome: involved in, NAS PMID:10206961
- Caspase-3 complex: involved in, NAS PMID:12031984
- Caspase-7 complex: involved in, NAS PMID:19782763

Further genes annotated to more specific terms (108):
ABL1, AEN, AIFM1, ARL6IP5, ATF2, ATF4, ATM, ATP2A1, ATP2A3, BAG6, BCL2, BCL2A1, BCL2L1, BCL2L10, BCL2L11, BCL2L2, BCL3, BIRC2, BIRC3, BNIP3, BOK, BRCA1, BRSK2, CASP2, CDIP1,
CEBPB, CHAC1, CHEK2, CIDEB, CRIP1, CYP1B1, DAB2IP, DAXX, DDIT3, DDIT4, DDX5, DNAJC10, DYRK2, E2F1, EP300, EPHA2, ERN1, ERN2, ERO1A, FHIT, FNIP2, GSK3B, GSKIP, HIC1, HINT1,
HIPK1, IER3, IFI16, IKBKE, ITPR1, JAK2, JMY, MAP2K4, MAP3K5, MCL1, MOAP1, MYBBP1A, PDCD10, PDK1, PDK2, PHLDA3, PML, POU4F1, POU4F2, PPP1R13B, PPP1R15A, PPP2R5C, PRKCD, PRKDC, PRODH,
QRICH1, RIPK1, RNF186, RNF229, RPS27L, RRP8, SCN2A, SELENOK, SFN, SIRT1, SNW1, STK11, STK24, STK25, TMEM109, TMEM117, TMEM238L, TNF, TNFRSF10B, TNFRSF1A, TNFRSF1B, TOPORS, TP53BP2, TP63, TP73,
TRADD, TRAF2, TRAF5, TRIB3, UACA, USP28, ZNF385B, ZNF622

GO term: intrinsic apoptotic signaling pathway
The series of molecular signals in which an intracellular signal is conveyed to trigger the apoptotic death of a cell. The pathway starts with reception of an intracellular signal (e.g. DNA damage, endoplasmic reticulum stress, oxidative stress etc.), and ends when the execution phase of apoptosis is triggered. The intrinsic apoptotic signaling pathway is crucially regulated by permeabilization of the mitochondrial outer membrane (MOMP).
Identifier: GO:0097193
Synonyms: intrinsic apoptotic pathway; intrinsic apoptotic signalling pathway; mitochondrial-mediated apoptotic pathway
Parent terms: is a intracellular signal transduction; is a apoptotic signaling pathway
Child terms with annotated genes: intrinsic apoptotic signaling pathway in response to osmotic stress (2); intrinsic apoptotic signaling pathway in response to DNA damage (62); intrinsic apoptotic signaling pathway in response to oxidative stress (16); intrinsic apoptotic signaling pathway in response to endoplasmic reticulum stress (34); intrinsic apoptotic signaling pathway by p53 class mediator (38); intrinsic apoptotic signaling pathway in response to hypoxia (2); intrinsic apoptotic signaling pathway in response to nitrosative stress (1)
